Phenotype: sensitive to valproic acid (part 3 of 3)
Species: Schizosaccharomyces pombe
Database: PomBase single-locus phenotype annotations
Description: A phenotype observed in the vegetative growth phase of the life cycle in which cells show increased sensitivity to valproic acid. Cells stop growing (and may die) at a concentration of valproic acid that allows wild type cells to grow.
Identifier: FYPO:0000115
Synonyms: hypersensitive to valproic acid; sensitive to valproic acid during vegetative growth
Parent terms: is a increased sensitivity to chemical during vegetative growth

Genes whose perturbation gives this phenotype, continued:
- sus1: sus1delta (deletion, cell growth assay) PMID:37787768
- gcn3: gcn3delta (deletion, cell growth assay) PMID:37787768
- rpl702: rpl702delta (deletion, cell growth assay) PMID:37787768
- lip2: lip2delta (deletion, cell growth assay) PMID:37787768
- arg4: arg4delta (deletion, cell growth assay) PMID:37787768
- elp2: elp2delta (deletion, cell growth assay) PMID:37787768
- SPOM_SPNCRNA.1460: SPNCRNA.1460delta (deletion, cell viability assay) PMID:34984977
- vps20: vps20delta (deletion, cell growth assay) PMID:37787768
- SPOM_SPCC63.06: wdr89delta (deletion, cell growth assay) PMID:34984977; wdr89delta (deletion, cell viability assay) PMID:34984977
- ime4: ime4delta (deletion, cell growth assay) PMID:37787768
- SPOM_SPAC27E2.03C: ola1delta (deletion, cell growth assay) PMID:34984977; ola1delta (deletion, cell viability assay) PMID:34984977; ola1delta (deletion, cell growth assay) PMID:37787768
- SPOM_SPAC1B1.02C: SPAC1B1.02cdelta (deletion, cell growth assay) PMID:37787768
- trk2: trk2delta (deletion, cell growth assay) PMID:37787768
- tho5: tho5delta (deletion, cell growth assay) PMID:37787768
- dbp7 (ATP-dependent RNA helicase Dbp7): dbp7delta (deletion, cell growth assay) PMID:37787768
- hpz2: hpz2delta (deletion, cell growth assay) PMID:37787768
- mmp1: mmp1delta (deletion, cell growth assay) PMID:37787768
- caa1: caa1delta (deletion, cell growth assay) PMID:37787768
- emp70: emp70delta (deletion, cell growth assay) PMID:23861937
- SPOM_SPNCRNA.941: SPNCRNA.236delta145-922 (partial_nucleotide_deletion, cell growth assay) PMID:34984977
- hos2: hos2delta (deletion, cell growth assay) PMID:37787768
- red1: red1delta (deletion, cell growth assay) PMID:23861937; red1delta (deletion, cell growth assay) PMID:37787768
- pep3: pep3delta (deletion, cell growth assay) PMID:37787768
- dss1: dss1delta (deletion, cell growth assay) PMID:37787768
- cay1: cay1delta (deletion, cell growth assay) PMID:23861937
- dia4: dia4delta (deletion, cell growth assay) PMID:37787768
- plc1: plc1delta (deletion, cell growth assay) PMID:37787768
- trm10: trm10delta (deletion, cell growth assay) PMID:37787768
- oct1 (peptidase Oct1): oct1delta (deletion, cell growth assay) PMID:37787768
- his3: his3delta (deletion, cell growth assay) PMID:37787768
- rpl1101: rpl1101delta (deletion, cell growth assay) PMID:37787768
- mcl1 (DNA polymerase alpha accessory factor Mcl1): mcl1delta (deletion, cell growth assay) PMID:37787768; mcl1delta (deletion, cell growth assay) PMID:23861937
- coa2: coa2delta (deletion, cell growth assay) PMID:37787768
- abo1: abo1delta (deletion, cell growth assay) PMID:37787768
- dbl6: dbl6delta (deletion, cell growth assay) PMID:37787768
- pos5: pos5delta (deletion, cell growth assay) PMID:37787768
- fio1: fio1delta (deletion, cell growth assay) PMID:37787768
- int6: int6delta (deletion, cell growth assay) PMID:34984977; int6delta (deletion, cell viability assay) PMID:34984977; int6delta (deletion, cell growth assay) PMID:37787768
- rbk1: rbk1delta (deletion, cell growth assay) PMID:23861937
- rnf170: rnf170delta (deletion, cell growth assay) PMID:37787768
- atp15: atp15delta (deletion, cell growth assay) PMID:37787768
- vps24: vps24delta (deletion, cell growth assay) PMID:23861937
- atg24: atg24delta (deletion, cell growth assay) PMID:37787768
- leu3: leu3delta (deletion, cell growth assay) PMID:37787768
- spc19: spc19delta (deletion, cell growth assay) PMID:37787768
- rpl1702: rpl1702delta (deletion, cell growth assay) PMID:37787768
- emc7: emc7delta (deletion, cell growth assay) PMID:37787768
- SPOM_SPBC685.08: SPBC685.08delta (deletion, cell growth assay) PMID:37787768
- amf1 (transporter Amf1): amf1delta (deletion, cell growth assay) PMID:23861937
- pms1 (MutL family mismatch-repair protein Pms1): pms1delta (deletion, cell growth assay) PMID:23861937
- cdt2: cdt2delta (deletion, cell growth assay) PMID:37787768
- puf4: puf4delta (deletion, cell growth assay) PMID:23861937; puf4delta (deletion, cell growth assay) PMID:37787768
- pek1: pek1delta (deletion, cell growth assay) PMID:34984977; pek1delta (deletion, cell viability assay) PMID:34984977; pek1delta (deletion, cell growth assay) PMID:37787768; 1 more
- SPOM_SPNCRNA.189: SPNCRNA.189delta (deletion, cell viability assay) PMID:34984977
- rpa34: rpa34delta (deletion, cell growth assay) PMID:37787768
- smd3: smd3delta (deletion, cell growth assay) PMID:37787768
- toe2: toe2delta (deletion, cell growth assay) PMID:37787768
- rad26: rad26delta (deletion, cell growth assay) PMID:37787768
- myo52: myo52delta (deletion, cell growth assay) PMID:37787768
- sec73: sec73delta (deletion, cell growth assay) PMID:37787768
- sme2: sme2+ (wild_type, Overexpression, cell growth assay) PMID:34984977
- swr1: swr1delta (deletion, cell growth assay) PMID:37787768
- psr1: psr1delta (deletion, cell growth assay) PMID:37787768
- rav1: rav1delta (deletion, cell growth assay) PMID:37787768
- rga2: rga2delta (deletion, cell growth assay) PMID:37787768
- gdh1: gdh1delta (deletion, cell growth assay) PMID:23861937
- ogm1: ogm1delta (deletion, cell growth assay) PMID:37787768
- ubi4: ubi4delta (deletion, cell growth assay) PMID:37787768
- ymc1 (transporter Ymc1): ymc1delta (deletion, cell growth assay) PMID:37787768
- wdr44: wdr44delta (deletion, cell growth assay) PMID:34984977; wdr44delta (deletion, cell viability assay) PMID:34984977; wdr44delta (deletion, cell growth assay) PMID:37787768; 1 more
- ypt3: ypt3-i5 (unknown, Not assayed or wild type, cell growth assay) PMID:17287531
- mtg1: mtg1delta (deletion, cell growth assay) PMID:37787768
- rpl1102: rpl1102delta (deletion, cell growth assay) PMID:37787768
- ckk2: ckk2delta (deletion, cell growth assay) PMID:37787768
- erm1: erm1delta (deletion, cell growth assay) PMID:34984977; erm1delta (deletion, cell viability assay) PMID:34984977; erm1delta (deletion, cell growth assay) PMID:37787768
- nce101: nce101delta (deletion, cell growth assay) PMID:37787768
- ade7: ade7delta (deletion, cell growth assay) PMID:37787768
- SPOM_SPNCRNA.1130: SPNCRNA.1130+ (wild_type, Overexpression, cell growth assay) PMID:34984977
- sst4: sst4delta (deletion, cell growth assay) PMID:37787768
- pom1: pom1delta (deletion, cell growth assay) PMID:37787768
- arp5: arp5delta (deletion, cell growth assay) PMID:37787768
- wbp4: wbp4delta (deletion, cell growth assay) PMID:37787768
- prz1: prz1delta (deletion, cell growth assay) PMID:37787768
- nop16 (ribosome biogenesis protein Nop16): nop16delta (deletion, cell growth assay) PMID:37787768
- mpc2: mpc2delta (deletion, cell growth assay) PMID:37787768
- pex13: pex13delta (deletion, cell growth assay) PMID:37787768
- tfs1: tfs1delta (deletion, cell viability assay) PMID:34984977; tfs1delta (deletion, cell growth assay) PMID:23861937
- met16: met16delta (deletion, cell growth assay) PMID:37787768
- nst1: nst1delta (deletion, cell growth assay) PMID:37787768
- pzh1: pzh1delta (deletion, cell growth assay) PMID:37787768
- SPOM_SPAC9.02C: SPAC9.02cdelta (deletion, cell growth assay) PMID:37787768; SPAC9.02cdelta (deletion, cell growth assay) PMID:23861937
- rok1: rok1delta (deletion, cell growth assay) PMID:37787768
- ctr6 (Cu transporter Ctr6): ctr6delta (deletion, cell growth assay) PMID:37787768
- ilv3: ilv3delta (deletion, cell growth assay) PMID:37787768
- ski2: ski2delta (deletion, cell growth assay) PMID:37787768
- sir2: sir2delta (deletion, cell growth assay) PMID:23861937
- csn2: csn2delta (deletion, cell growth assay) PMID:37787768; csn2delta (deletion, cell growth assay) PMID:23861937
- sec67 (translocation subcomplex subunit Sec72): sec67delta (deletion, cell growth assay) PMID:37787768
- arg5: arg5delta (deletion, cell growth assay) PMID:37787768
- hhp2: hhp2delta (deletion, cell growth assay) PMID:37787768
- erd2: erd2delta (deletion, cell growth assay) PMID:37787768
- fsc1: fsc1delta (deletion, cell growth assay) PMID:37787768
- SPOM_SPAC16A10.03C: SPAC16A10.03cdelta (deletion, cell growth assay) PMID:37787768
- ymr1: ymr1delta (deletion, cell growth assay) PMID:37787768
- png1: png1delta (deletion, cell growth assay) PMID:37787768
- clr5: clr5delta (deletion, cell growth assay) PMID:37787768
- leu5: leu5delta (deletion, cell growth assay) PMID:37787768
- csc1: csc1delta (deletion, cell growth assay) PMID:37787768
- SPNCRNA.6596: SPNCRNA.6596delta (deletion, cell growth assay) PMID:34984977
- rcn1 (calcipressin): rcn1delta (deletion, cell growth assay) PMID:37787768
- aly3: aly3delta (deletion, cell growth assay) PMID:37787768
- spc1: spc1delta (deletion, cell growth assay) PMID:37787768
- alg6: alg6delta (deletion, cell growth assay) PMID:37787768
- aly2: aly2delta (deletion, cell growth assay) PMID:37787768
- pvg3: pvg3delta (deletion, cell growth assay) PMID:37787768
- wsp1: wsp1delta (deletion, cell growth assay) PMID:37787768
- sec65: sec65delta (deletion, cell growth assay) PMID:37787768
- aim22: aim22delta (deletion, cell growth assay) PMID:37787768
- SPOM_SPBC23G7.13C: SPBC23G7.13cdelta (deletion, cell growth assay) PMID:37787768
- par1: par1delta (deletion, cell growth assay) PMID:34984977; par1delta (deletion, cell viability assay) PMID:34984977
- tam6 (protein tam6): dmo2delta (deletion, cell growth assay) PMID:37787768
- SPOM_SPBC17A3.05C: SPBC17A3.05cdelta (deletion, cell growth assay) PMID:37787768
- set3: set3delta (deletion, cell growth assay) PMID:23861937; set3delta (deletion, cell growth assay) PMID:37787768
- ncRNA.1343 (ncRNA): ncRNA-1343delta (deletion, cell viability assay) PMID:34984977
- gar2: gar2delta (deletion, cell growth assay) PMID:37787768; gar2delta (deletion, cell growth assay) PMID:23861937
- srp40 (nucleocytoplasmic transport chaperone Srp40): srp40delta (deletion, cell growth assay) PMID:37787768
- SPOM_SPAC1B3.20: SPAC1B3.20delta (deletion, cell growth assay) PMID:37787768
- csr102 (sec14 cytosolic factor family phosphatidylinositol transporter): csr102delta (deletion, cell growth assay) PMID:37787768
- sap18: sap18delta (deletion, cell growth assay) PMID:23861937
- ric1: ric1delta (deletion, cell growth assay) PMID:37787768; vas3-1 (nucleotide_mutation, Not assayed or wild type, microscopy) PMID:20623139
- rdl2: rdl2delta (deletion, cell growth assay) PMID:34984977; rdl2delta (deletion, cell viability assay) PMID:34984977; rdl2delta (deletion, cell growth assay) PMID:37787768
- srk1 (MAPK-activated protein kinase Srk1): srk1delta (deletion, cell growth assay) PMID:37787768
- emr1: emr1delta (deletion, cell growth assay) PMID:37787768
- pvg5: pvg5delta (deletion, cell growth assay) PMID:37787768
- SPOM_SPBC18E5.14C: SPBC18E5.14cdelta (deletion, cell growth assay) PMID:37787768
- zhf1: zhf1delta (deletion, cell growth assay) PMID:23861937
- tma22: tma22delta (deletion, cell growth assay) PMID:37787768
- SPOM_SPAC15A10.06: nhx1delta (deletion, cell growth assay) PMID:37787768
- SPOM_SPBP23A10.17: SPBP23A10.17delta (deletion, cell growth assay) PMID:37787768
- gmh5: gmh5delta (deletion, cell growth assay) PMID:37787768
- gpd1 (glycerol-3-phosphate dehydrogenase Gpd1): gpd1delta (deletion, cell viability assay) PMID:34984977
- vps71 (Swr1 complex histone chaperone module subunit Vps71): vps71delta (deletion, cell growth assay) PMID:37787768; vps71delta (deletion, cell growth assay) PMID:23861937
- toe1: toe1delta (deletion, cell growth assay) PMID:37787768
- cti6: cti6delta (deletion, cell growth assay) PMID:37787768
- msd1: msd1delta (deletion, cell growth assay) PMID:37787768
- SPOM_SPBC12C2.03C: SPBC12C2.03cdelta (deletion, cell growth assay) PMID:37787768
- gap1: gap1delta (deletion, cell growth assay) PMID:37787768
- ago1: ago1delta (deletion, cell growth assay) PMID:37787768
- tpp1: tpp1delta (deletion, cell viability assay) PMID:34984977
- oca8: oca8delta (deletion, cell growth assay) PMID:37787768
- rps1402: rps1402delta (deletion, cell growth assay) PMID:37787768
- mre11: mre11delta (deletion, cell growth assay) PMID:37787768
- psg2: psg2delta (deletion, cell growth assay) PMID:37787768
- SPOM_SPCC126.01C: SPCC126.01cdelta (deletion, cell growth assay) PMID:37787768
- git5: git5delta (deletion, cell growth assay) PMID:37787768
- lys9: lys9delta (deletion, cell growth assay) PMID:23861937
- pabp: pabpdelta (deletion, cell growth assay) PMID:37787768
- SPOM_SPAC8E11.05C: laa2delta (deletion, cell growth assay) PMID:37787768; laa2delta (deletion, cell growth assay) PMID:23861937
- lsb4: lsb4delta (deletion, cell growth assay) PMID:37787768
- ccs1: ccs1delta (deletion, cell growth assay) PMID:37787768
- mde10: mde10delta (deletion, cell growth assay) PMID:37787768
- csm1: csm1delta (deletion, cell growth assay) PMID:37787768
- vps35: vps35delta (deletion, cell growth assay) PMID:37787768
- ilv5: ilv5delta (deletion, cell growth assay) PMID:37787768
- gcn5: gcn5delta (deletion, cell growth assay) PMID:37787768
- ure2: ure2delta (deletion, cell growth assay) PMID:37787768
- trm140: trm140delta (deletion, cell growth assay) PMID:37787768
- sft2 (transport protein Sft2): sft2delta (deletion, cell growth assay) PMID:37787768; sft2delta (deletion, cell growth assay) PMID:23861937
- agl1: agl1delta (deletion, cell growth assay) PMID:37787768
- fbh1 (DNA helicase I, ubiquitin ligase F-box adaptor Fbh1): fbh1delta (deletion, cell growth assay) PMID:37787768
- css1: css1delta (deletion, cell growth assay) PMID:37787768
- rnc1 (RNA-binding protein Rnc1): rnc1delta (deletion, cell growth assay) PMID:23861937; rnc1delta (deletion, cell growth assay) PMID:37787768
- SPOM_SPAC227.17C: rea1delta (deletion, cell growth assay) PMID:34984977; rea1delta (deletion, cell viability assay) PMID:34984977
- clg1: clg1delta (deletion, cell growth assay) PMID:34984977; clg1delta (deletion, cell viability assay) PMID:34984977; clg1delta (deletion, cell growth assay) PMID:23861937; 1 more
- kin1: kin1delta (deletion, cell growth assay) PMID:37787768; kin1delta (deletion, cell growth assay) PMID:23861937
- tsc2: tsc2delta (deletion, cell growth assay) PMID:23861937
- vps8: vps8delta (deletion, cell growth assay) PMID:37787768
- caf1: caf1delta (deletion, cell growth assay) PMID:37787768
- fil1: fil1delta (deletion, cell growth assay) PMID:23861937; fil1delta (deletion, cell growth assay) PMID:37787768
- dml1: dml1delta (deletion, cell growth assay) PMID:37787768
- ypa1: ypa1delta (deletion, cell growth assay) PMID:37787768
- arb2: arb2delta (deletion, cell growth assay) PMID:37787768
- dhm2: dhm2delta (deletion, cell growth assay) PMID:37787768
- SPOM_SPBC15C4.04C: SPBC15C4.04cdelta (deletion, cell growth assay) PMID:37787768
- omh5: omh5delta (deletion, cell growth assay) PMID:37787768
- rga7 (Rho-type GTPase-activating protein Rga7): rga7delta (deletion, cell growth assay) PMID:37787768
- gid2 (ubiquitin-protein ligase E3): gid2delta (deletion, cell growth assay) PMID:37787768
- zrg17: zrg17delta (deletion, cell growth assay) PMID:37787768
- erf2: erf2delta (deletion, cell growth assay) PMID:37787768
- alg3: alg3delta (deletion, cell growth assay) PMID:37787768
- SPOM_SPNCRNA.335: SPNCRNA.335+ (wild_type, Overexpression, cell growth assay) PMID:34984977
- rps801: rps801delta (deletion, cell growth assay) PMID:37787768
- rga6: rga6delta (deletion, cell growth assay) PMID:37787768
- ept1: ept1delta (deletion, cell growth assay) PMID:37787768
- tdh1: tdh1delta (deletion, cell growth assay) PMID:37787768
- ddb1: ddb1delta (deletion, cell growth assay) PMID:37787768
- pka1 (cAMP-dependent protein kinase catalytic subunit Pka1): pka1delta (deletion, cell growth assay) PMID:34984977; pka1delta (deletion, cell viability assay) PMID:34984977
- ppr10 (protein Ppr10): ppr10delta (deletion, cell growth assay) PMID:37787768
- gto1: gto1delta (deletion, cell growth assay) PMID:37787768
- puf1: puf1delta (deletion, cell growth assay) PMID:23861937; puf1delta (deletion, cell growth assay) PMID:37787768
- tps3: tps3delta (deletion, cell growth assay) PMID:34984977; tps3delta (deletion, cell growth assay) PMID:37787768
- cgs2: cgs2delta (deletion, cell growth assay) PMID:37787768
- frp2: frp2delta (deletion, cell viability assay) PMID:34984977
- ppr6: ppr6delta (deletion, cell growth assay) PMID:23861937
- vps1: vps1delta (deletion, cell growth assay) PMID:37787768
- leo1: leo1delta (deletion, cell growth assay) PMID:23861937
- rps502: rps502delta (deletion, cell growth assay) PMID:37787768
- hal3 (thymidylate synthase): hal3delta (deletion, cell growth assay) PMID:37787768
- SPOM_SPNCRNA.188: SPNCRNA.188+ (wild_type, Overexpression, cell growth assay) PMID:34984977
- arf6: arf6delta (deletion, cell growth assay) PMID:37787768
- fic1: fic1delta (deletion, cell growth assay) PMID:37787768
- ccr4: ccr4delta (deletion, cell growth assay) PMID:23861937
- SPOM_SPAPB2B4.07: SPAPB2B4.07delta (deletion, cell growth assay) PMID:34984977
- mrf1: mrf1delta (deletion, cell growth assay) PMID:37787768
- sgp1: sgp1delta (deletion, cell growth assay) PMID:37787768
- atp17: atp17delta (deletion, cell growth assay) PMID:37787768
- SPOM_SPCC320.03: rgt1delta (deletion, cell growth assay) PMID:34984977
- art1: art1delta (deletion, cell growth assay) PMID:37787768
- yip5: yip5delta (deletion, cell growth assay) PMID:37787768
- SPOM_SPCC297.05: SPCC297.05delta (deletion, cell growth assay) PMID:23861937
- tho7: tho7delta (deletion, cell growth assay) PMID:23861937
- rps901: rps901delta (deletion, cell growth assay) PMID:37787768
- bot1: bot1delta (deletion, cell growth assay) PMID:34984977; bot1delta (deletion, cell viability assay) PMID:34984977; bot1delta (deletion, cell growth assay) PMID:37787768
- emc1: emc1delta (deletion, cell growth assay) PMID:37787768
- nbs1: nbs1delta (deletion, cell growth assay) PMID:37787768
- duo1: duo1delta (deletion, cell growth assay) PMID:37787768
- sap14: sap14delta (deletion, cell growth assay) PMID:37787768
- svf1: svf1delta (deletion, cell growth assay) PMID:37787768
- SPOM_SPNCRNA.1125: SPNCRNA.1125+ (wild_type, Overexpression, cell growth assay) PMID:34984977
- mrpl50: mrpl50delta (deletion, cell growth assay) PMID:37787768
- SPOM_SPAC17H9.06C: SPAC17H9.06cdelta (deletion, cell growth assay) PMID:37787768
- pub3: pub3delta (deletion, cell growth assay) PMID:37787768
- cid14: cid14delta (deletion, cell growth assay) PMID:37787768
- hem14: hem14delta (deletion, cell growth assay) PMID:37787768
- osh42: osh42delta (deletion, cell growth assay) PMID:37787768; osh42delta (deletion, cell growth assay) PMID:23861937
- sft1: sft1delta (deletion, cell growth assay) PMID:37787768
- rdi1: rdi1delta (deletion, cell growth assay) PMID:23861937
- git3: git3delta (deletion, cell viability assay) PMID:34984977
- nce103: nce103delta (deletion, cell growth assay) PMID:37787768
- tlg2: tlg2delta (deletion, cell growth assay) PMID:37787768
- arp42 (SWI/SNF and RSC complex subunit Arp42): arp42delta (deletion, cell growth assay) PMID:37787768
- med1: med1delta (deletion, cell growth assay) PMID:37787768
- maa1: maa1delta (deletion, cell growth assay) PMID:37787768
- rhp23: rhp23delta (deletion, cell growth assay) PMID:37787768
- osh41: osh41delta (deletion, cell growth assay) PMID:37787768
- rps1701: rps1701delta (deletion, cell growth assay) PMID:37787768
- pgl1: pgl1delta (deletion, cell growth assay) PMID:37787768
- pht1: pht1delta (deletion, cell growth assay) PMID:34984977; pht1delta (deletion, cell viability assay) PMID:34984977; pht1delta (deletion, cell growth assay) PMID:37787768; 1 more
- abp2: abp2delta (deletion, cell viability assay) PMID:34984977
- SPOM_SPCC126.08C: SPCC126.08cdelta (deletion, cell growth assay) PMID:23861937
- cor1: cor1delta (deletion, cell growth assay) PMID:37787768
- oga1: oga1delta (deletion, cell growth assay) PMID:37787768
- leu1: leu1delta (deletion, cell growth assay) PMID:37787768
- ubp4: ubp4delta (deletion, cell growth assay) PMID:37787768
- SPOM_SPCC794.03: SPCC794.03delta (deletion, cell growth assay) PMID:23861937
- tah18 (NADPH-dependent diflavin oxidoreductase Tah18): tah18delta (deletion, cell growth assay) PMID:37787768
- hob3: hob3delta (deletion, cell growth assay) PMID:37787768; hob3delta (deletion, cell growth assay) PMID:23861937
- asp1: asp1delta (deletion, cell growth assay) PMID:37787768
- rps1002: rps1002delta (deletion, cell growth assay) PMID:37787768
- bch1: bch1delta (deletion, cell growth assay) PMID:37787768
- pep7: pep7delta (deletion, cell growth assay) PMID:37787768
- shd1: shd1delta (deletion, cell viability assay) PMID:34984977; shd1delta (deletion, cell growth assay) PMID:37787768
- sec72: sec72delta (deletion, cell growth assay) PMID:37787768
- san1: san1delta (deletion, cell growth assay) PMID:37787768
- rps3001: rps3001delta (deletion, cell growth assay) PMID:37787768
- rav2: rav2delta (deletion, cell growth assay) PMID:23861937
- SPOM_SPCC594.04C: SPCC594.04cdelta (deletion, cell growth assay) PMID:37787768
- kri1: kri1delta (deletion, cell growth assay) PMID:37787768
- mhf1: mhf1delta (deletion, cell growth assay) PMID:23861937
- vps3: vps3delta (deletion, cell growth assay) PMID:37787768
- aim21: aim21delta (deletion, cell growth assay) PMID:37787768
- vps36: vps36delta (deletion, cell growth assay) PMID:37787768
- SPOM_SPAC644.13C: yip4delta (deletion, cell growth assay) PMID:37787768
- ear1: ear1delta (deletion, cell growth assay) PMID:37787768
- sst2: sst2delta (deletion, cell growth assay) PMID:37787768
- aps2: aps2delta (deletion, cell growth assay) PMID:34984977
- git1: git1delta (deletion, cell growth assay) PMID:37787768
- qcr9: qcr9delta (deletion, cell growth assay) PMID:37787768
- SPOM_SPNCRNA.1154: SPNCRNA.1154+ (wild_type, Overexpression, cell growth assay) PMID:34984977
- pdi5: pdi5delta (deletion, cell growth assay) PMID:37787768
- swd3: swd3delta (deletion, cell growth assay) PMID:37787768
- rps1702: rps1702delta (deletion, cell growth assay) PMID:37787768
- nat2: nat2delta (deletion, cell growth assay) PMID:37787768
- fmp40: sel0delta (deletion, cell growth assay) PMID:34984977
- ccp1: ccp1delta (deletion, cell growth assay) PMID:37787768
- apl4: apl4delta (deletion, cell growth assay) PMID:23861937; apl4delta (deletion, cell growth assay) PMID:37787768; apl4delta (deletion, cell growth assay) PMID:19624755
- apl2: apl2delta (deletion, cell growth assay) PMID:19624755
- mss1: mss1delta (deletion, cell growth assay) PMID:37787768
- fbp1: fbp1delta (deletion, cell growth assay) PMID:34984977
- ade8: ade8delta (deletion, cell growth assay) PMID:37787768
- alp14: alp14delta (deletion, cell growth assay) PMID:37787768
- grx3: grx3delta (deletion, cell growth assay) PMID:37787768
